# U2-type prespliceosome (GO:0071004)

Organism: Homo sapiens
Source: miEAA, GO Annotations indirect mature

microRNAs (281):
hsa-miR-5787, hsa-miR-199a-3p, hsa-let-7b-5p, hsa-miR-3685, hsa-miR-4486, hsa-miR-4252, hsa-miR-4743-5p, hsa-miR-6787-3p, hsa-miR-4681, hsa-miR-6837-5p, hsa-miR-1909-3p, hsa-miR-6778-3p, hsa-miR-504-3p, hsa-miR-6727-3p, hsa-miR-455-3p, hsa-miR-936, hsa-miR-3680-3p, hsa-miR-3065-5p, hsa-miR-185-3p, hsa-miR-4753-3p, hsa-miR-367-5p, hsa-miR-1827, hsa-miR-1285-5p, hsa-miR-3672, hsa-miR-671-5p,
hsa-miR-2276-3p, hsa-miR-382-5p, hsa-miR-8064, hsa-miR-526b-5p, hsa-miR-190a-3p, hsa-miR-26a-5p, hsa-miR-8052, hsa-miR-4784, hsa-miR-3605-5p, hsa-miR-650, hsa-miR-4433a-3p, hsa-miR-325, hsa-miR-6888-5p, hsa-miR-1260b, hsa-miR-548d-3p, hsa-miR-3129-5p, hsa-miR-3652, hsa-miR-486-3p, hsa-miR-210-3p, hsa-miR-1265, hsa-miR-524-5p, hsa-miR-4751, hsa-miR-4775, hsa-miR-495-5p, hsa-miR-6789-3p,
hsa-miR-6781-5p, hsa-miR-6847-5p, hsa-miR-744-3p, hsa-miR-125b-5p, hsa-miR-4423-5p, hsa-miR-4432, hsa-miR-7703, hsa-miR-6721-5p, hsa-miR-590-3p, hsa-miR-627-3p, hsa-miR-6864-3p, hsa-miR-6832-5p, hsa-miR-4763-3p, hsa-miR-7113-5p, hsa-miR-6823-5p, hsa-miR-32-5p, hsa-miR-3664-3p, hsa-miR-4759, hsa-miR-3194-3p, hsa-miR-3666, hsa-miR-6507-5p, hsa-miR-3125, hsa-miR-3184-5p, hsa-miR-26b-5p, hsa-miR-6829-3p,
hsa-miR-3144-5p, hsa-miR-373-3p, hsa-miR-615-3p, hsa-miR-5689, hsa-miR-3163, hsa-miR-9-3p, hsa-miR-661, hsa-miR-577, hsa-miR-196a-5p, hsa-miR-548ac, hsa-miR-4698, hsa-miR-34b-3p, hsa-miR-4435, hsa-miR-6856-5p, hsa-miR-4465, hsa-miR-4428, hsa-miR-8063, hsa-miR-105-5p, hsa-miR-3150b-3p, hsa-miR-6729-5p, hsa-miR-4688, hsa-miR-222-5p, hsa-miR-122-5p, hsa-miR-762, hsa-miR-4668-3p,
hsa-miR-766-3p, hsa-miR-34a-5p, hsa-miR-4508, hsa-miR-5691, hsa-miR-6743-5p, hsa-miR-4505, hsa-miR-497-5p, hsa-miR-548c-3p, hsa-miR-6501-5p, hsa-miR-4430, hsa-miR-19b-2-5p, hsa-miR-548z, hsa-miR-15a-5p, hsa-miR-557, hsa-miR-924, hsa-miR-195-5p, hsa-miR-504-5p, hsa-miR-5698, hsa-miR-6809-3p, hsa-miR-130a-3p, hsa-miR-8055, hsa-miR-29b-2-5p, hsa-miR-30e-3p, hsa-miR-4492, hsa-miR-4772-3p,
hsa-miR-652-3p, hsa-miR-6513-3p, hsa-miR-4717-5p, hsa-miR-10b-3p, hsa-miR-3655, hsa-miR-21-5p, hsa-miR-744-5p, hsa-miR-2052, hsa-miR-423-5p, hsa-miR-4685-5p, hsa-miR-15a-3p, hsa-miR-1297, hsa-miR-6887-3p, hsa-miR-222-3p, hsa-miR-588, hsa-miR-320a-3p, hsa-miR-3178, hsa-miR-365b-5p, hsa-miR-379-5p, hsa-miR-30a-3p, hsa-miR-130b-3p, hsa-miR-15b-5p, hsa-miR-1247-3p, hsa-miR-451b, hsa-miR-365a-3p,
hsa-miR-155-5p, hsa-miR-4294, hsa-miR-3612, hsa-miR-130b-5p, hsa-miR-664a-5p, hsa-miR-127-5p, hsa-miR-450a-5p, hsa-miR-939-3p, hsa-let-7f-5p, hsa-miR-4295, hsa-miR-542-5p, hsa-miR-7-5p, hsa-miR-3972, hsa-miR-6838-5p, hsa-miR-6720-5p, hsa-miR-3160-5p, hsa-miR-498-5p, hsa-miR-4639-5p, hsa-miR-30d-3p, hsa-miR-4711-5p, hsa-miR-4649-5p, hsa-miR-520d-5p, hsa-miR-4284, hsa-miR-4695-5p, hsa-miR-4442,
hsa-miR-4498, hsa-miR-767-5p, hsa-miR-1304-3p, hsa-miR-3529-3p, hsa-miR-3529-5p, hsa-miR-129-5p, hsa-miR-500b-3p, hsa-miR-6747-3p, hsa-miR-324-3p, hsa-miR-6089, hsa-miR-6758-5p, hsa-let-7a-2-3p, hsa-miR-1207-5p, hsa-miR-32-3p, hsa-miR-106a-3p, hsa-miR-4794, hsa-miR-6879-3p, hsa-miR-3199, hsa-miR-548h-3p, hsa-miR-1307-3p, hsa-miR-548as-3p, hsa-miR-4257, hsa-miR-3064-3p, hsa-miR-92b-3p, hsa-miR-3135b,
hsa-miR-19b-1-5p, hsa-miR-450b-5p, hsa-miR-539-5p, hsa-miR-6741-3p, hsa-miR-6890-3p, hsa-miR-5011-5p, hsa-miR-4422, hsa-miR-301b-3p, hsa-miR-4485-5p, hsa-miR-4701-5p, hsa-miR-1281, hsa-miR-4793-3p, hsa-miR-5700, hsa-miR-6512-3p, hsa-miR-1202, hsa-miR-5006-5p, hsa-miR-3907, hsa-miR-376b-3p, hsa-let-7g-3p, hsa-miR-6836-3p, hsa-miR-103a-3p, hsa-miR-4735-5p, hsa-miR-4776-3p, hsa-miR-5704, hsa-miR-454-3p,
hsa-miR-4529-5p, hsa-miR-493-5p, hsa-miR-548s, hsa-miR-6856-3p, hsa-miR-199b-3p, hsa-miR-4768-3p, hsa-miR-7853-5p, hsa-miR-16-5p, hsa-miR-19a-5p, hsa-miR-3187-3p, hsa-miR-431-5p, hsa-miR-4457, hsa-miR-107, hsa-miR-6805-3p, hsa-miR-301a-3p, hsa-miR-155-3p, hsa-miR-4722-3p, hsa-miR-335-5p, hsa-miR-423-3p, hsa-miR-6849-3p, hsa-miR-1252-5p, hsa-miR-365a-5p, hsa-miR-484, hsa-miR-30a-5p, hsa-miR-6509-5p,
hsa-miR-335-3p, hsa-miR-4721, hsa-miR-6835-3p, hsa-miR-6791-3p, hsa-miR-1-5p, hsa-miR-3916, hsa-miR-376a-3p, hsa-let-7a-5p, hsa-miR-548bb-3p, hsa-miR-508-5p, hsa-miR-193b-3p, hsa-miR-1295b-3p, hsa-miR-507, hsa-miR-331-3p, hsa-miR-6722-3p, hsa-miR-1267, hsa-miR-365b-3p, hsa-miR-1226-5p, hsa-miR-6845-5p, hsa-miR-5001-5p, hsa-miR-1276, hsa-miR-578, hsa-miR-124-3p, hsa-miR-92a-3p, hsa-miR-6859-5p,
hsa-miR-4522, hsa-miR-424-5p, hsa-miR-4638-5p, hsa-miR-4468, hsa-miR-6762-5p, hsa-miR-4696
